Organism: Homo sapiens
Source: Enrichr library DisGeNET
Set type: genes associated with a disease
Resource: https://www.disgenet.org

Genes (151):
CD40, IL7, TNFSF15, CCL19, HLA-B, ANKRD55, PTPRC, CD70, APCS, CARINH, IRF4, TNFRSF13B, CCL21, ARHGEF7, PRKCD, TNF, TLR9, CR2, ITGAX, CXCR5, IL2RA, IL2, FAS, CD38, ADCY7,
TRBV20OR9-2, ZMIZ1, NEDD9, DUSP5, LURAP1L, ATXN2L, IGF2-AS, MS4A1, IFNA13, SERPINA1, SDC1, NEIL1, SH2D1A, MBL2, BLK, IFNK, CLEC16A, XCL1, SLC3A2, BTK, IL10, TLR7, FUT2, CRB1, LRBA,
CASP9, NOD2, IGHV3-75, XIAP, HLA-A, UCHL1, ASCC1, PAX5, LTA, CAMLG, FOXP3, HLA-C, CD19, IGF2, TNFRSF8, LRRK2, IL6, HLA-DRB1, LURAP1L-AS1, NLRP12, ICOSLG, IL21, TBX19, CCR7, ERAP2,
FCN2, LINC01250, RAG1, MSH5, SUOX, CDH13, IL17A, RAG2, TCOF1, FCGR3A, LBR, TNFRSF1B, NFKB2, ICOS, IGAD1, FCGR2B, IL21-AS1, BCL2, TNFRSF13C, TNFSF13, VAV1, FNBP1, GPR35, ATG16L1, HLA-DQB1,
IL23R, CD69, SBDS, IL4, TNFRSF18, FCGRT, BCR, ITGAM, CYP21A2, IKZF1, CD14, IFNA1, FCGR2A, FCGR2C, SCYL1, SWAP70, PIK3CD, MGMT, BCL6, RTEL1, CD27, NFKB1, CD81, LOC102723996, NCAM1,
ANP32B, ISG20, TERT, IFNG, DAP, FUS, BLNK, TLR2, IL5, IGHG3, CTLA4, CD40LG, POMC, ITK, ORC4, CARD9, SMAD3, TP53, CD86, PRKAR1A, TNFSF13B, ADGRL2, FCGR3B, HFE, INS-IGF2,
TNFSF12

Gene list: Common Variable Immunodeficiency
